Set: PMC3100315-pone.0020041.s006.xls-5 DGE Pten Vs Ptenp53 Human-Up In Pten Genelist Human
Species: Homo sapiens
Database: Enrichr library Rummagene signatures
Study: PMC3100315
Set type: gene sets mined from supplementary tables of open-access papers
Resource: https://rummagene.com/

Labelled up (172):
PSMB9, EN1, MAP3K7, DCX, CD84, CYBB, XAF1, TTYH1, CORO1A, SPARC, MAFB, ADAMDEC1, ZMYM3, TIMP2, PSMB8, GALNT10, CLCA2, CCR5, LGALS9B, LAIR1, ICAM1, SLCO5A1, CD38, PIGH, TUBB3,
LY6E, EEIG1, DGKA, KCNIP1, RSAD2, DHRS1, IL15, IGF1, PCDHB13, TNFRSF10C, KYNU, IL10RA, NFIX, NCKAP1L, ACP5, NCF2, LCN2, FRG1, HOXA1, GRIA4, E4F1, SKAP2, IFIT1, SERPING1, IKZF2,
CLK3, ZMAT3, SYCP1, TGFBI, AIF1, FIP1L1, TMOD2, VCAN, CAV2, NCOR1, NFASC, DDO, TMEM87A, TMEM51, EDA2R, HCK, TENT5A, FGF2, LAIR2, ZEB2, CLCN6, LGALS3BP, IGSF6, MACF1, CD69,
PMAIP1, NMNAT2, SLC11A2, CPQ, IFIT3, CDKN1A, HOXA3, GPR35, PCSK6, H2AJ, TBC1D2B, NSUN7, PSAP, IL1RN, MMRN2, PCDHB3, TCN2, PPP6R3, BST2, TCF4, ASTN2, SHMT1, SOX4, CHI3L1, MMP12,
ITIH3, PLA2G7, GDF3, ASIC1, STAT1, EGLN1, PCDHB8, CTSE, HPSE, CASP4, CD5L, LCP1, RARRES2, RAI14, TAPBP, NUDT6, SP100, DAB2, TNFRSF10B, LMX1B, DNM3, CP, C1QL1, LEMD3, GPR65,
PIK3IP1, P4HA1, SLAMF7, HOXA5, GPRC5B, RBM5, PCDH9, SIGLECL1, SIGLEC24P, LGALS9C, SFPQ, APOBEC1, PDGFRL, STEAP4, FAS, PSRC1, MSR1, TNFRSF10A, MUS81, TNFRSF10D, PPP1R12A, LY9, CASP5, MRPL48, HOXA4,
ATP1A2, CST3, TRAFD1, ERGIC3, ARG1, CDH10, IFIT1B, S100A4, RGS1, TTF1, CHRNA4, SMARCE1, LGALS9, SIRT4, CCNG1, HOXA2, SEMA4G, CCN5, CD74, IL7R, SIGLEC1, LUC7L
